Organism: Macaca mulatta
Source: Gene Ontology annotations
Aspect: cellular component
Evidence codes: IBA biological aspect of ancestor; IEA electronic annotation; ISS sequence or structural similarity

Genes annotated directly (4):
- CD177 (CD177 molecule): is active in, IBA
- LRP4 (LDL receptor related protein 4): located in, ISS
- LYPD4 (LY6/PLAUR domain containing 4): is active in, IBA
- TEX101 (testis expressed 101): is active in, IBA

Genes annotated directly: located in, IEA (25):
A0A5F7Z9Q7, ADD2, CALHM1, CAV2, CD8A, CDH2, EZR, FLOT1, HAS2, ITGAM, ITGB2, LCP2, MS4A1, MS4A4A, MYO1A, ORAI1, PRKACA, PRKAR1A, PRKAR2A, SELPLG, SKAP1, TAOK3, TRABD2A, TRABD2B, TREM2

Genes annotated directly: is active in, IEA (5):
- GDPD5 (glycerophosphodiester phosphodiesterase domain containing 5)
- RECK (reversion inducing cysteine rich protein with kazal motifs)
- TLR1 (toll like receptor 1)
- TLR2 (toll like receptor 2)
- TNFRSF10A (TNF receptor superfamily member 10a)

Further genes annotated to more specific terms (67):
ADCY8, ADRA1A, ADRA1B, ADTRP, ARFGAP3, ASAH2, BMPR1A, BMPR2, CAV1, CAV3, CAVIN1, CAVIN2, CAVIN3, CBL, CD36, CDH1, CDH13, CDH15, CLN3, CORO1C, CTNNA1, CTNNB1, DLC1, EHD2, ENTPD1,
F2R, FLOT2, FXYD1, HCK, HDAC6, HSP90AA1, HTR2A, INSR, IRS1, JAK2, KCNMA1, KIF18A, LIPE, LOC716527, LRP6, LRP8, LRRK2, MAPK1, MAPK3, MAPK4, MLC1, NLK, NOS1, NOS3, PACSIN2,
PLPP1, PLVAP, POPDC1, PTCH1, PTGIS, RANGRF, SCARB1, SCN5A, SELE, SLC6A3, SMO, SMPD2, SRC, TFPI, TGFBR2, TMEFF1, TRPC4

GO term: plasma membrane raft
A membrane raft that is part of the plasma membrane.
Identifier: GO:0044853
Parent terms: is a membrane raft; is a plasma membrane region
Child terms with annotated genes: caveola (69)
